Impaired distal vibration sensation
Homo sapiens, Human Phenotype Ontology gene annotations

A decrease in the ability to perceive vibration in the distal portions of the limbs.

Identifier: HP:0006886
Synonyms: Decreased distal vibration sense
Parent terms: is a Impaired vibratory sensation
Child terms with annotated genes: Impaired vibration sensation at ankles (13)

Genes with this phenotype in their diseases (45):
- ALDH18A1 (aldehyde dehydrogenase 18 family member A1): autosomal recessive complex spastic paraplegia type 9B (OMIM:616586, 2/3)
- APTX (aprataxin): ataxia, early-onset, with oculomotor apraxia and hypoalbuminemia (OMIM:208920, 11/11)
- ARHGAP19 (Rho GTPase activating protein 19): Charcot-Marie-Tooth disease type 2KK (OMIM:621466, 1/1)
- ATP1A1 (ATPase Na+/K+ transporting subunit alpha 1): Charcot-Marie-tooth disease, axonal, type 2DD (OMIM:618036)
- CADM3 (cell adhesion molecule 3): Charcot-Marie-Tooth disease, axonal, type 2FF (OMIM:619519, 3/4)
- CHCHD10 (coiled-coil-helix-coiled-coil-helix domain containing 10): Lower motor neuron syndrome with late-adult onset (ORPHA:276435, occasional)
- CHP1 (calcineurin like EF-hand protein 1): spastic ataxia 9, autosomal recessive (OMIM:618438, 1/2)
- CPT1C (carnitine palmitoyltransferase 1C): hereditary spastic paraplegia 73 (OMIM:616282, 6/6)
- DCAF8 (DDB1 and CUL4 associated factor 8): giant axonal neuropathy 2 (OMIM:610100)
- DHH (desert hedgehog signaling molecule): 46,XY gonadal dysgenesis-motor and sensory neuropathy syndrome (OMIM:607080, 2/2)
- DHTKD1 (dehydrogenase E1 and transketolase domain containing 1): Charcot-Marie-Tooth disease axonal type 2Q (OMIM:615025, 7/8)
- EGR2 (early growth response 2): Charcot-Marie-Tooth disease type 3 (OMIM:145900, 1/1)
- FMR1 (fragile X messenger ribonucleoprotein 1): fragile X-associated tremor/ataxia syndrome (OMIM:300623)
- GCH1 (GTP cyclohydrolase 1): dystonia 5 (OMIM:128230, 1/4)
- GDAP1 (ganglioside induced differentiation associated protein 1): Charcot-Marie-Tooth disease, axonal, with vocal cord paresis, autosomal recessive (OMIM:607706, 9/9); Charcot-Marie-Tooth disease type 4A (ORPHA:99948, frequent)
- GUK1 (guanylate kinase 1): mitochondrial DNA depletion syndrome-21 (OMIM:621071, 1/1)
- JAG1 (jagged canonical Notch ligand 1): Charcot-Marie-Tooth disease, axonal, Type 2HH (OMIM:619574, 4/8)
- KCNC3 (potassium voltage-gated channel subfamily C member 3): Spinocerebellar ataxia type 13 (ORPHA:98768, frequent); spinocerebellar ataxia type 13 (OMIM:605259, 6/12)
- KIF1A (kinesin family member 1A): hereditary spastic paraplegia 30B (OMIM:620607, 9/11); neuropathy, hereditary sensory, type 2C (OMIM:614213, 6/8)
- KIF5A (kinesin family member 5A): Autosomal dominant spastic paraplegia type 10 (ORPHA:100991, frequent)
- LMNB1 (lamin B1): Adult-onset autosomal dominant leukodystrophy (ORPHA:99027, occasional)
- LRSAM1 (leucine rich repeat and sterile alpha motif containing 1): Charcot-Marie-Tooth disease axonal type 2P (OMIM:614436)
- MAG (myelin associated glycoprotein): hereditary spastic paraplegia 75 (OMIM:616680, 3/3)
- MORC2 (MORC family CW-type zinc finger 2): Charcot-Marie-Tooth disease axonal type 2Z (OMIM:616688, 2/4)
- MPZ (myelin protein zero): Charcot-Marie-Tooth disease type 3 (OMIM:145900, 1/1)
- MTRFR (mitochondrial translation release factor in rescue): hereditary spastic paraplegia 55 (OMIM:615035, 2/2)
- NDRG1 (N-myc downstream regulated 1): Charcot-Marie-Tooth disease type 4D (OMIM:601455, 1/1)
- NEFL (neurofilament light chain): Charcot-Marie-Tooth disease type 2E (OMIM:607684, 2/2)
- PDK3 (pyruvate dehydrogenase kinase 3): Charcot-Marie-Tooth disease X-linked dominant 6 (OMIM:300905, 2/8)
- PDXK (pyridoxal kinase): neuropathy, hereditary motor and sensory, type VIc, with optic atrophy (OMIM:618511, 4/4)
- PDYN (prodynorphin): Spinocerebellar ataxia type 23 (ORPHA:101108, frequent)
- PEX10 (peroxisomal biogenesis factor 10): peroxisome biogenesis disorder 6B (OMIM:614871, 1/2)
- PMP2 (peripheral myelin protein 2): Charcot-Marie-Tooth disease, demyelinating, type 1G (OMIM:618279, 3/3)
- PMP22 (peripheral myelin protein 22): Charcot-Marie-Tooth disease type 3 (OMIM:145900, 1/1)
- POLG (DNA polymerase gamma, catalytic subunit): progressive external ophthalmoplegia with mitochondrial DNA deletions, autosomal recessive 1 (OMIM:258450); progressive external ophthalmoplegia with mitochondrial DNA deletions, autosomal dominant 1 (OMIM:157640, 1/2); sensory ataxic neuropathy, dysarthria, and ophthalmoparesis (OMIM:607459)
- POLR3B (RNA polymerase III subunit B): Charcot-Marie-Tooth disease, demyelinating, IIA 1I (OMIM:619742, 1/2)
- PRX (periaxin): Charcot-Marie-Tooth disease type 3 (OMIM:145900, 1/1)
- RNF170 (ring finger protein 170): autosomal dominant sensory ataxia 1 (OMIM:608984, 1/2)
- SETX (senataxin): spinocerebellar ataxia, autosomal recessive, with axonal neuropathy 2 (OMIM:606002)
- SH3TC2 (SH3 domain and tetratricopeptide repeats 2): Charcot-Marie-Tooth disease type 4C (ORPHA:99949, frequent)
- SPG11 (SPG11 vesicle trafficking associated, spatacsin): hereditary spastic paraplegia 11 (OMIM:604360, 3/17)
- TUBA4A (tubulin alpha 4a): spastic ataxia 11, autosomal dominant (OMIM:621226, 4/12)
- TWNK (twinkle mtDNA helicase): sensory ataxic neuropathy, dysarthria, and ophthalmoparesis (OMIM:607459)
- VCP (valosin containing protein): Autosomal dominant Charcot-Marie-Tooth disease type 2Y (ORPHA:435387, occasional); Charcot-Marie-Tooth disease type 2Y (OMIM:616687, 5/5)
- XRCC1 (X-ray repair cross complementing 1): spinocerebellar ataxia, autosomal recessive 26 (OMIM:617633, 1/1)

Further genes annotated to more specific terms (12):
ABCD1 AMPD2 B4GALNT1 CACNA1G GBA2 KCND3 PRKCG REEP2 SPART SPAST UCHL1 XK
